TG(20:0/18:1(9Z)/20:2n6)
Homo sapiens, Harmonizome dataset HMDB Metabolites of Enzymes

Link: http://www.hmdb.ca/metabolites/HMDB45750
Set type: metabolite
Association: protein-metabolite associations by manual literature curation
Measurement: association by literature curation

Genes (34):
CPT1A, APOB, P4HB, APOA1, PNPLA4, DGAT2, APOA4, APOE, APOC3, LIPF, CEL, LIPE, MGLL, CETP, CD36, SLC27A1, PNLIPRP1, PNPLA3, CES1, MOGAT3, MTTP, CPT2, MOGAT1, CPT1B, DGAT1,
PLB1, MOGAT2, PNLIP, LIPC, APOA5, LPL, PNLIPRP2, LIPG, LIPA
